Organism: Danio rerio
Source: Alliance of Genome Resources curated wild-type expression
Aspect: zebrafish anatomy

Genes expressed here (8):
- myh7 (myosin heavy chain 7): (Segmentation:14-19 somites, RNA in situ) PMID:34723970
- gata6 (GATA binding protein 6): (Segmentation:20-25 somites, RNA in situ) PMID:10545242
- hand2 (heart and neural crest derivatives expressed 2): (Segmentation:14-19 somites, RNA in situ) PMID:32648190; (Pharyngula:Prim-5, RNA in situ) PMID:32648190; 1 more
- myl7 (myosin, light chain 7, regulatory): (Pharyngula:Prim-15, RNA in situ) PMID:32296464
- nkx2-5 (NK2 homeobox 5): (Pharyngula:Prim-5, RNA in situ) PMID:32094112; (Pharyngula:Prim-5, RNA in situ) PMID:32648190
- cmlc1 (cardiac myosin light chain-1): (Segmentation:14-19 somites, RNA in situ) PMID:34723970
- ltbp3 (latent transforming growth factor beta binding protein 3): (Pharyngula:Prim-5, RNA in situ) PMID:32094112
- gata4 (GATA binding protein 4): (Segmentation:20-25 somites, RNA in situ) PMID:10545242; (Segmentation:14-19 somites, RNA in situ) PMID:32648190; 2 more

Structure: cardiac muscle myoblast
A precursor cell destined to differentiate into cardiac myocytes.
Identifier: ZFA:0009234
Parent terms: is a myoblast
